abnormal NK cell differentiation
Mus musculus, Mouse Genome Informatics, Mammalian Phenotype annotations of single-gene genotypes

atypical production of or inability to produce mature lymphocytes that can spontaneously kill a variety of target cells without prior antigenic activation via germline encoded activation receptors, and also regulate immune responses via cytokine release and direct contact with other cells

Identifier: MP:0008053
Synonyms: abnormal natural killer cell differentiation
Parent terms: is a abnormal lymphopoiesis; is a abnormal NK cell morphology

Genes whose perturbation gives this phenotype (15):
- Tusc2 (tumor suppressor 2, mitochondrial calcium regulator): Tusc2<tm1Avi>/Tusc2<tm1Avi> PMID:17318811
- m1Nish: X/m1Nish PMID:23690476
- Tbx21 (T-box 21): Tbx21<duane>/Tbx21<duane> PMID:19808259
- Syk (spleen tyrosine kinase): Syk<M2Btlr>/Syk<M2Btlr>; Syk<M2Btlr>/Syk<+>
- Pik3cg (phosphatidylinositol-4,5-bisphosphate 3-kinase catalytic subunit gamma): Pik3cg<tm1Pngr>/Pik3cg<tm1Pngr> PMID:17723215
- Il11ra1 (interleukin 11 receptor subunit alpha 1): Il11ra1<tm1Gos>/Il11ra1<tm1Gos> PMID:15499555
- Samd3 (sterile alpha motif domain containing 3): Samd3<tm1.1(HBEGF)Wfkr>/Samd3<+> PMID:34626120
- S1pr1 (sphingosine-1-phosphate receptor 1): S1pr1<tm1Rlp>/S1pr1<tm1Rlp> PMID:19808259
- S1pr5 (sphingosine-1-phosphate receptor 5): S1pr5<tm1Jch>/S1pr5<tm1Jch> PMID:19808259
- Nfil3 (nuclear factor, interleukin 3, regulated): Nfil3<tm1.1Brad>/Nfil3<tm1.1Brad> PMID:19749763; Nfil3<tm1Look>/Nfil3<tm1Look> PMID:19995955
- Kctd9 (potassium channel tetramerisation domain containing 9): Kctd9<em1Beij>/Kctd9<em1Beij> PMID:31024568
- Klrk1 (killer cell lectin-like receptor subfamily K, member 1): Klrk1<tm1.1Bpol>/Klrk1<tm1.1Bpol> PMID:19631564; Klrk1<tm2.1Bpol>/Klrk1<tm2.1Bpol> PMID:21898152
- Gfi1 (growth factor independent 1 transcription repressor): Gfi1<Gen>/Gfi1<+> PMID:22393124
- Il18bp (interleukin 18 binding protein): Il18bp<tm1(KOMP)Vlcg>/Il18bp<tm1(KOMP)Vlcg> PMID:28900426
- Itgb2 (integrin beta 2): Itgb2<M1Btlr>/Itgb2<M1Btlr>
